Organism: Homo sapiens
Source: Enrichr library Jensen TISSUES
Set type: genes or proteins expressed in a tissue or cell type
Resource: http://tissues.jensenlab.org/

Genes (15):
ELAPOR2, REEP3, OTX2, PAX3, FOXR1, REEP4, TBX2, CHRD, EN2, BMP4, ZCCHC24, NEMP1, DBX2, RSPH3, PAX2

Set: Tailbud_stage
